Organism: Mus musculus
Source: miEAA, GO Annotations indirect mature

microRNAs (6):
mmu-miR-1195, mmu-miR-15a-5p, mmu-miR-3089-5p, mmu-miR-338-3p, mmu-miR-466l-3p, mmu-miR-615-5p

microRNA set: O-methyltransferase activity (GO:0008171)
